Organism: Homo sapiens
Source: Enrichr library PhenGenI Association 2021
Set type: genes mapped to variants associated with a trait
Resource: https://www.ncbi.nlm.nih.gov/gap/phegeni

Genes (37):
- AGPAT4 (1-acylglycerol-3-phosphate O-acyltransferase 4)
- ARID1B (AT-rich interaction domain 1B)
- C6orf118 (chromosome 6 open reading frame 118)
- EZR (ezrin)
- FNDC1 (fibronectin type III domain containing 1)
- HMGB3P19 (high mobility group box 3 pseudogene 19)
- HSPD1P16 (heat shock protein family D (Hsp60) member 1 pseudogene 16)
- HSPD1P9 (heat shock protein family D (Hsp60) member 1 pseudogene 9)
- IGF2R (insulin like growth factor 2 receptor)
- LINC02901 (long independently transcribed non-coding RNA 2901)
- LPA (lipoprotein(a))
- MAP3K4 (mitogen-activated protein kinase kinase kinase 4)
- MIR1202 (microRNA 1202)
- MIR3692 (microRNA 3692)
- MTND4P13 (MT-ND4 pseudogene 13)
- NMTRV-TAC1-1 (nuclear-encoded mitochondrial tRNA-Val (TAC) 1-1)
- NOX3 (NADPH oxidase 3)
- PACRG (parkin coregulated)
- PLG (plasminogen)
- PRKN (parkin RBR E3 ubiquitin protein ligase)
- QKI (QKI, KH domain containing RNA binding)
- RGS17 (regulator of G protein signaling 17)
- RNA5SP225 (RNA, 5S ribosomal pseudogene 225)
- RPL21P69 (ribosomal protein L21 pseudogene 69)
- RSPH3 (radial spoke head 3)
- SLC22A2 (solute carrier family 22 member 2)
- SLC22A3 (solute carrier family 22 member 3)
- SNX9 (sorting nexin 9)
- SYNE1 (spectrin repeat containing nuclear envelope protein 1)
- SYTL3 (synaptotagmin like 3)
- TAGAP (T cell activation RhoGTPase activating protein)
- TIAM2 (TIAM Rac1 associated GEF 2)
- TRPC4 (transient receptor potential cation channel subfamily C member 4)
- TUBB4BP7 (TUBB4B pseudogene 7)
- TULP4 (TUB like protein 4)
- VIP (vasoactive intestinal peptide)
- ZDHHC14 (zDHHC palmitoyltransferase 14)

Set: Lipoprotein A-I
